GO term: galactose transmembrane transport
Species: Homo sapiens
Database: Gene Ontology annotations
Description: The process in which galactose is transported across a lipid bilayer, from one side of a membrane to the other. D-galactose is widely distributed in combined form in plants, animals and microorganisms as a constituent of oligo- and polysaccharides; it also occurs in galactolipids and as its glucoside in lactose and melibiose.
Identifier: GO:0015757
Parent terms: is a hexose transmembrane transport
Aspect: biological process
Evidence codes: IDA direct assay; ISS sequence or structural similarity; TAS traceable author statement

Genes annotated directly (5):
- SLC2A10 (solute carrier family 2 member 10): involved in, TAS PMID:16550171
- SLC2A2 (solute carrier family 2 member 2): involved in, IDA PMID:8457197
- SLC2A3 (solute carrier family 2 member 3): involved in, IDA (occurs in plasma membrane) PMID:8457197
- SLC45A1 (solute carrier family 45 member 1): involved in, ISS
- SLC5A1 (solute carrier family 5 member 1): involved in, ISS (has input D-galactose)
